GO term: 1,3-beta-D-glucan synthase complex
Species: Candida dubliniensis CD36
Database: Gene Ontology annotations
Description: A protein complex that catalyzes the transfer of a glucose group from UDP-glucose to a (1->3)-beta-D-glucan chain.
Identifier: GO:0000148
Synonyms: (1->3)-beta-glucan synthase complex; 1,3-beta-glucan synthase complex
Parent terms: is a transferase complex
Aspect: cellular component
Evidence codes: IEA electronic annotation

Genes annotated directly (2):
- GSL1 (Gsl1p): part of, IEA
- GSL2 (Gsl2p): part of, IEA
